Organism: Dictyostelium discoideum
Source: Gene Ontology annotations
Aspect: biological process
Evidence codes: IBA biological aspect of ancestor

Genes annotated directly (3):
- DDB_G0267874 (hypothetical protein): involved in, IBA
- DDB_G0272468 (hypothetical protein): involved in, IBA
- DDB_G0272550 (hypothetical protein): involved in, IBA

GO term: dipeptide import across plasma membrane
The directed movement of a dipeptide from outside of a cell, across the plasma membrane and into the cytosol.
Identifier: GO:0140206
Parent terms: is a dipeptide transmembrane transport; is a oligopeptide import across plasma membrane
